Organism: Xenopus tropicalis
Source: Gene Ontology annotations
Aspect: molecular function
Evidence codes: IEA electronic annotation

Genes annotated directly (2):
- top3a: enables, IEA
- top3b: enables, IEA

Further genes annotated to more specific terms (7):
top1.2, top1mt, spo11, top1, top2b, actr2, top2a

GO term: DNA topoisomerase activity
Catalysis of the transient cleavage and passage of individual DNA strands or double helices through one another, resulting a topological transformation in double-stranded DNA.
Identifier: GO:0003916
Parent terms: is a nucleic acid conformation isomerase activity; is a catalytic activity, acting on DNA
Child terms with annotated genes: DNA topoisomerase type I (single strand cut, ATP-independent) activity (6); DNA topoisomerase type II (double strand cut, ATP-hydrolyzing) activity (3)
